ossification involved in bone remodeling
Homo sapiens, Gene Ontology annotations

The formation or growth of bone or of a bony substance, or the conversion of fibrous tissue or of cartilage into bone, involved in response to injury or other physical, physiological or environmental stress stimuli.

Identifier: GO:0043932
Synonyms: ossification involved in bone remodelling
Parent terms: is a ossification; part of bone remodeling
Aspect: biological process
Evidence codes: IDA direct assay; IEA electronic annotation

Genes annotated directly (2):
- GDF5 (growth differentiation factor 5): involved in, IEA
- PTN (pleiotrophin): involved in, IDA PMID:19442624
